Organism: Homo sapiens
Source: Harmonizome dataset HMDB Metabolites of Enzymes
Set type: metabolite
Association: protein-metabolite associations by manual literature curation
Measurement: association by literature curation

Genes (34):
- APOA1 (apolipoprotein A1)
- APOA4 (apolipoprotein A4)
- APOA5 (apolipoprotein A5)
- APOB (apolipoprotein B)
- APOC3 (apolipoprotein C3)
- APOE (apolipoprotein E)
- CD36 (CD36 molecule (CD36 blood group))
- CEL (carboxyl ester lipase)
- CES1 (carboxylesterase 1)
- CETP (cholesteryl ester transfer protein)
- CPT1A (carnitine palmitoyltransferase 1A)
- CPT1B (carnitine palmitoyltransferase 1B)
- CPT2 (carnitine palmitoyltransferase 2)
- DGAT1 (diacylglycerol O-acyltransferase 1)
- DGAT2 (diacylglycerol O-acyltransferase 2)
- LIPA (lipase A, lysosomal acid type)
- LIPC (lipase C, hepatic type)
- LIPE (lipase E, hormone sensitive type)
- LIPF (lipase F, gastric type)
- LIPG (lipase G, endothelial type)
- LPL (lipoprotein lipase)
- MGLL (monoglyceride lipase)
- MOGAT1 (monoacylglycerol O-acyltransferase 1)
- MOGAT2 (monoacylglycerol O-acyltransferase 2)
- MOGAT3 (monoacylglycerol O-acyltransferase 3)
- MTTP (microsomal triglyceride transfer protein)
- P4HB (prolyl 4-hydroxylase subunit beta)
- PLB1 (phospholipase B1)
- PNLIP (pancreatic lipase)
- PNLIPRP1 (pancreatic lipase related protein 1)
- PNLIPRP2 (pancreatic lipase related protein 2 (gene/pseudogene))
- PNPLA3 (patatin like domain 3, 1-acylglycerol-3-phosphate O-acyltransferase)
- PNPLA4 (patatin like domain 4, phospholipase and triacylglycerol lipase)
- SLC27A1 (solute carrier family 27 member 1)

Gene list: TG(20:5(5Z,8Z,11Z,14Z,17Z)/14:1(9Z)/o-18:0)
Link: http://www.hmdb.ca/metabolites/HMDB55716
